# Ogden syndrome

Organism: Mus musculus
Source: Alliance of Genome Resources disease annotations
Evidence codes: IEA electronic annotation

A syndrome characterized by postnatal growth failure, severely delayed psychomotor development, variable dysmorphic features, and hypotonia and has material basis in X-linked recessive or X-linked dominant mutation in the NAA10 gene on chromosome Xq28.

Associated genes (3):
- Naa10 (N(alpha)-acetyltransferase 10, NatA catalytic subunit): implicated via orthology, IEA based on ARD1 (Sce), NAA10 (Hsa)
- Naa11 (N(alpha)-acetyltransferase 11, NatA catalytic subunit): implicated via orthology, IEA based on ARD1 (Sce)
- Txnl4a (thioredoxin-like 4A): implicated via orthology, IEA based on ARD1 (Sce)

Identifier: DOID:0050781
Synonyms: N-alpha-acetyltransferase; NATD; N-terminal acetyltransferase deficiency; OGDNS; X-linked malformation and infantile lethality syndrome
Parent terms: is a X-linked monogenic disease; is a syndrome; is a carbohydrate metabolic disorder; is a N Acetyltransferase Deficiency; is a Growth Disorders; is a Multiple Abnormalities; is a Developmental Disabilities; is a Psychomotor Disorders
